Organism: Caenorhabditis elegans
Source: WormBase phenotype annotations

Genes whose perturbation gives this phenotype (4):
- nmr-1 (LITAF domain-containing protein): (allele) WBPaper00064660
- tmc-1 (Transmembrane channel-like protein 1): (allele) WBPaper00064660
- mec-12 (Detyrosinated tubulin alpha-3 chain): (allele) WBPaper00064660; (RNAi) WBPaper00064660
- glr-1 (Glutamate receptor 1): (allele) WBPaper00064660

Further genes annotated to more specific terms (32):
asb-1, asg-2, atp-2, ccpp-1, che-3, cil-5, cil-7, cod-3, cwp-5, daf-10, daf-19, F20C5.11, kap-1, kin-10, kin-3, klp-11, klp-6, lov-1, lov-3, mab-21, nphp-1, nphp-4, osm-1, osm-3, osm-5,
osm-6, pdf-1, pdfr-1, pkd-2, stam-1, tax-6, xbx-1

Phenotype: sexually dimorphic mechanosensation variant
Any variation with respect to perception or response to mechanical stimuli in a sex dependent manner compared to control animals.
Identifier: WBPhenotype:0004029
Parent terms: is a mechanosensation variant
Child terms with annotated genes: male response to hermaphrodite variant (32)
